4-aminobutyrate:2-oxoglutarate transaminase activity
Aspergillus nidulans FGSC A4, Gene Ontology annotations

Catalysis of the reaction: 2-oxoglutarate + 4-aminobutanoate = L-glutamate + succinate semialdehyde.

Identifier: GO:0034386
Parent terms: is a transaminase activity
Aspect: molecular function
Evidence codes: IEA electronic annotation

Genes annotated directly (1):
- gatA (4-aminobutyrate transaminase gatA): enables, IEA
